Organism: Mus musculus
Source: RegNetwork

Targets (10):
- Elk1 (ETS transcription factor ELK1)
- Elk4 (ETS transcription factor ELK4)
- Ets1 (Ets proto-oncogene 1, transcription factor)
- Ets2 (Ets proto-oncogene 2, transcription factor)
- Gmnn (geminin)
- Gtf2a1l (general transcription factor IIA, 1-like)
- Spata24 (spermatogenesis associated 24)
- Spi1 (Spi-1 proto-oncogene)
- Srf (serum response factor)
- Trp53 (transformation related protein 53)

Regulator: Tbpl1 (TATA box binding protein-like 1)
